Organism: Homo sapiens
Source: ChEA3 tissue library, retina
Content: genes co-expressed with the factor in samples of this tissue

Co-expressed genes (300):
ZBTB37, SHPRH, CEP162, SCYL3, KANSL1L, ANGEL2, SSBP2, RFX3, ATAD2B, CARF, QTMAN, UBN2, PBX1, ZNF678, POU2F1, MTHFD2L, N4BP2L2, ANKS1B, ZNF292, PAPOLG, CEP97, SUGT1, TET2, TRDMT1, CHD7,
TUT4, FNTA, SECISBP2, ZNF713, BBIP1, TRMT10B, N4BP2, USP37, USP6NL, RIPOR2, NRXN1, ADGRB3, MRPS31P5, RP11-33B1.1, SKIDA1, CENPC, THSD7A, MEIS1, SRGAP3, CSRNP3, FUT9, RP11-1023L17.1, YAF2, SENP7, ZNF454,
ZKSCAN7, KLHL32, TBCK, ACVR2A, FOXP2, SLCO5A1, KIN, FZD3, ZNF250, ZNF268, ZNF608, CNOT6L, LRIG2, KIAA1958, GPALPP1, TTLL7, PHIP, ATF7IP, ZNF141, ZNF620, PCM1, CBR4, SRSF12, DCHS2, ZNF789,
ZBTB10, TTC21B, KAT6B, MAPKAPK5, PLEKHA1, ST18, CNTRL, ZNF354C, STXBP5L, CLASP2, CNOT2, PTPRG, ACVR2B, ST8SIA4, CCDC180, YIPF4, ZNF385D, ICA1L, GTF2IRD2B, ATM, TAFA2, SLC4A8, PREX2, CROCCP3, RASGEF1B,
ANKRD20A2P, AK9, TTC23L, ADGRL2, SYT16, PEX1, CREB1, TET1, NHLRC2, PGAP1, TRIM13, ARMC8, HECW2, CLVS1, ANKRD36B, RGS22, MAGI2, FRYL, SOX5, RSF1, P2RY1, PPM1L, ZDHHC21, RP3-403A15.5, CCDC66,
ZNF605, KIF27, SEC22A, DDHD1, MATR3, RBM48, PPIP5K2, ZEB1, TMEM161B, ZNF638, GALNT8, ZMYM6, MBD5, STOX2, KALRN, ZNF891, ZEB2, FAM117B, VPS54, JAKMIP2, LCORL, TRIM71, PCF11, PURG, EPC1,
ERC2, ZMYM2, LRCH3, TRIM33, AKT3, SNX13, ZNF518A, ADGRL3, WDFY3, MAGI1, CRB1, BHLHE22, NAA16, ZFP2, MED28, GPR85, LRRTM3, ALG10B, RP11-159H10.1, FLVCR1, IFT81, GLCCI1, MPPED2, ZNF704, CPSF6,
ZNF197, ELF2, RBM12B, MYO16, ANGPTL1, TOP2B, ZNF37BP, RP11-213G2.3, TPTE2P5, GTF2IRD2, TPTE2P1, NBEA, B3GALT1, AKAP19, AGO3, AGO4, ZNF596, POLR1HASP, NAT8, ARHGEF33, SPICE1, CASD1, ANKRD26, NSUN6, SULT1C4,
RNF144A, ZNF736, CEP41, DHX36, DRC8, TDRD6, PDS5B, HAUS3, ZSCAN23, CACNA1D, FAM184A, GRIA4, BACH2, KBTBD6, CNTLN, MDM4, C12orf56, FBXO38, PTBP2, ZFP62, INO80D, ARHGEF26, XKR4, NR2C2, BAZ2B,
EPC2, TRIM24, PLEKHA8, DCAF16, NKTR, HMBOX1, KLHL7, CDC14A, CACNA1C, FAM13C, ZNF273, ZNF662, CTNNA3, ANKRD36, RORB, CEP78, MAML3, NRCAM, PRDM13, SP4, CEP135, PAN3, NDUFAF6, GPR137C, LHCGR,
WDR72, GRIA1, REV3L, CLHC1, PDIK1L, CDH12P2, ALMS1P1, MTPAP, TRMT9B, GPM6A, ZNF595, PLCL1, RUNX1T1, MED13L, LFNG, ABHD18, CXXC4, SANBR, KIF1B, ADCY10P1, RSBN1, ZC3H10, CCDC158, USP47, LHX9,
GRIK2, DRAXIN, CCDC88A, TRIM52, DPY19L2, MAPK8, PTPRQ, PDE7A, GRIN3A, SORCS1, SCRN3, PLGLB1, NAIP, STRBP, KMT2A, SPAST, DOP1A, ZGRF1, LCOR, DET1, BCL11A, KDM7A, TNKS, UBR5, GPATCH2

Transcription factor: ZNF660 (zinc finger protein 660)
